# tyrosyl-tRNA aminoacylation (GO:0006437)

Organism: Homo sapiens
Source: miEAA, GO Annotations indirect mature

microRNAs (72):
- hsa-miR-1193
- hsa-miR-1200
- hsa-miR-1245b-3p
- hsa-miR-1262
- hsa-miR-143-3p
- hsa-miR-155-5p
- hsa-miR-186-5p
- hsa-miR-193b-3p
- hsa-miR-194-3p
- hsa-miR-2115-5p
- hsa-miR-224-3p
- hsa-miR-3134
- hsa-miR-3136-5p
- hsa-miR-3154
- hsa-miR-3165
- hsa-miR-3179
- hsa-miR-3185
- hsa-miR-3190-3p
- hsa-miR-423-5p
- hsa-miR-425-5p
- hsa-miR-432-3p
- hsa-miR-4324
- hsa-miR-4434
- hsa-miR-4439
- hsa-miR-4450
- hsa-miR-4468
- hsa-miR-4494
- hsa-miR-4499
- hsa-miR-4506
- hsa-miR-4513
- hsa-miR-4516
- hsa-miR-4524a-3p
- hsa-miR-4531
- hsa-miR-4534
- hsa-miR-4645-3p
- hsa-miR-4694-3p
- hsa-miR-4701-3p
- hsa-miR-4708-5p
- hsa-miR-4709-3p
- hsa-miR-4770
- hsa-miR-4771
- hsa-miR-4802-5p
- hsa-miR-516a-3p
- hsa-miR-516b-3p
- hsa-miR-522-3p
- hsa-miR-532-5p
- hsa-miR-544b
- hsa-miR-555
- hsa-miR-5585-5p
- hsa-miR-5693
- hsa-miR-5703
- hsa-miR-6077
- hsa-miR-6081
- hsa-miR-6088
- hsa-miR-6514-5p
- hsa-miR-6736-5p
- hsa-miR-6745
- hsa-miR-6761-5p
- hsa-miR-6774-3p
- hsa-miR-6795-5p
- hsa-miR-6855-3p
- hsa-miR-6857-3p
- hsa-miR-6857-5p
- hsa-miR-6880-5p
- hsa-miR-6887-5p
- hsa-miR-7-5p
- hsa-miR-7162-5p
- hsa-miR-8071
- hsa-miR-8082
- hsa-miR-877-3p
- hsa-miR-922
- hsa-miR-943
